ZFPM2
Homo sapiens, miEAA, miRTarBase mature

microRNAs (7):
- hsa-miR-141-3p
- hsa-miR-184
- hsa-miR-200a-3p
- hsa-miR-26b-5p
- hsa-miR-200c-3p
- hsa-miR-200b-3p
- hsa-miR-429
